# esophageal varix

Organism: Mus musculus
Source: Alliance of Genome Resources disease annotations
Evidence codes: IEA electronic annotation

Dilated blood vessels in the ESOPHAGUS or GASTRIC FUNDUS that shunt blood from the portal circulation (PORTAL SYSTEM) to the systemic venous circulation. Often they are observed in individuals with portal hypertension (HYPERTENSION, PORTAL).

Associated genes (1):
- Alb (albumin): marker via orthology, IEA based on ALB (Hsa)

Identifier: DOID:112
Synonyms: bleeding esophageal varices; bleeding oesophageal varices; esophageal and gastric varices; esophageal varices; esophageal varices in disease classified elsewhere, with bleeding; esophageal varices with bleeding
Parent terms: is a portal hypertension; is a esophageal disease; is a vein disease
